GO term: regulation of cell cycle G1/S phase transition
Species: Sus scrofa
Database: Gene Ontology annotations
Description: Any signaling pathway that modulates the activity of a cell cycle cyclin-dependent protein kinase to modulate the switch from G1 phase to S phase of the cell cycle.
Identifier: GO:1902806
Parent terms: is a regulation of cell cycle phase transition
Regulates: regulates cell cycle G1/S phase transition
Child terms with annotated genes: negative regulation of cell cycle G1/S phase transition (28); positive regulation of cell cycle G1/S phase transition (29); regulation of G1/S transition of mitotic cell cycle (65)
Aspect: biological process
Evidence codes: IEA electronic annotation

Genes annotated directly: involved in, IEA (5):
- TCIM (transcriptional and immune response regulator)
- ATP2B4 (ATPase plasma membrane Ca2+ transporting 4)
- MN1 (MN1 proto-oncogene, transcriptional regulator)
- CDKN1A (cyclin dependent kinase inhibitor 1A)
- TRIM39 (tripartite motif containing 39)

Further genes annotated to more specific terms (70):
ADAM17, ADAMTS1, AIF1, AMBRA1, APC, APPL2, BRD7, CCL2, CCND1, CCND2, CCND3, CCNE1, CCNE2, CCNH, CDC73, CDK2AP2, CDK7, CDKN1C, CDKN2A, CDKN2C, CDKN2D, CPAP, DACT1, DCUN1D3, DDX3X,
E2F7, EIF4G1, FBXO31, FGF10, GPNMB, GPR15LG, INHBA, INO80, KANK2, KIF14, KMT2E, LOC110259300, LSM10, LSM11, MBLAC1, MTBP, MYO16, PAGR1, PLK3, PLK5, PPP2CA, PRKDC, PSME1, PSME2, PSME3,
PTPN6, RB1, RBL1, RBL2, RFWD3, RGCC, RPS27L, RPTOR, RRM1, SACK1D, SASS6, SDE2, STIL, STOX1, STXBP4, SUSD2, TFDP1, TM4SF5, TMSB4X, WAC
